Organism: Mus musculus
Source: Alliance of Genome Resources disease annotations
Evidence codes: IEA electronic annotation; TAS traceable author statement

Associated genes (1):
- Pcnt (pericentrin (kendrin)): implicated, TAS (Pcnt<Gt(RRU388)Byg>) PMID:25220058 | implicated via orthology, IEA based on PCNT (Hsa)

Disease: microcephalic osteodysplastic primordial dwarfism type II
An osteochondrodysplasia that is a form of microcephalic osteodysplastic primordial dwarfism that has material basis in homozygous or compound heterozygous mutation in the PCNT gene, encoding pericentrin, on chromosome 21q22. It is characterized by intrauterine growth retardation, severe proportionate short stature, and microcephaly.
Identifier: DOID:0060609
Synonyms: Majewski osteodysplastic primordial dwarfism type II; microcephalic osteodysplastic primordial dwarfism, type 2; microcephalic osteodysplastic primordial dwarfism with tooth abnormalities; MOPD2; MOPD II; MOPDII
Parent terms: is a autosomal recessive disease; is a Microcephalic Osteodysplastic Primordial Dwarfism
